# external side of plasma membrane

Organism: Mus musculus
Source: miEAA, miRPathDB GO Cellular component mature

microRNAs (11):
- mmu-miR-486a-5p
- mmu-miR-3074-1-3p
- mmu-miR-122-5p
- mmu-miR-486b-5p
- mmu-miR-328-3p
- mmu-miR-673-3p
- mmu-miR-1968-5p
- mmu-miR-3058-5p
- mmu-miR-409-3p
- mmu-miR-335-5p
- mmu-miR-1224-5p
